Organism: Homo sapiens
Source: DSigDB
Evidence: approved drug, PubChem bioassay activity

Targets (1):
- HSPB1 (heat shock protein family B (small) member 1): Ratio Potency (uM) 21.8724 uM

Compound: Ethylene glycol monododecyl ether
